Organism: Sus scrofa
Source: Gene Ontology annotations
Aspect: biological process
Evidence codes: IEA electronic annotation; ISS sequence or structural similarity

Genes annotated directly (1):
- ROMO1: involved in, IEA; ISS

Genes annotated directly: involved in, IEA (13):
- AGT (angiotensinogen)
- GADD45A (growth arrest and DNA damage inducible alpha)
- PDGFRB (platelet derived growth factor receptor beta)
- RNF41 (ring finger protein 41)
- MAPK14 (mitogen-activated protein kinase 14)
- TSPO (translocator protein)
- DCXR (dicarbonyl and L-xylulose reductase)
- NFE2L2 (NFE2 like bZIP transcription factor 2)
- F2 (coagulation factor II, thrombin)
- RIPK3 (receptor interacting serine/threonine kinase 3)
- PDGFB (platelet derived growth factor subunit B)
- CDKN1A (cyclin dependent kinase inhibitor 1A)
- THBS1 (thrombospondin 1)

Further genes annotated to more specific terms (17):
- DUOXA1 (dual oxidase maturation factor 1)
- SNCA (synuclein alpha)
- CLEC7A (C-type lectin domain containing 7A)
- ITGB2 (integrin subunit beta 2)
- RAB27A (RAB27A, member RAS oncogene family)
- F2RL1 (F2R like trypsin receptor 1)
- OLR1 (oxidized low density lipoprotein receptor 1)
- TLR6 (toll like receptor 6)
- SYK (spleen associated tyrosine kinase)
- DUOXA2 (dual oxidase maturation factor 2)
- TYROBP (transmembrane immune signaling adaptor TYROBP)
- ADGRB1 (adhesion G protein-coupled receptor B1)
- SOD1 (superoxide dismutase 1)
- TGFB1 (transforming growth factor beta 1)
- FAS (Fas cell surface death receptor)
- TLR4 (toll like receptor 4)
- CYBA (cytochrome b-245 alpha chain)

GO term: positive regulation of reactive oxygen species metabolic process
Any process that activates or increases the frequency, rate or extent of reactive oxygen species metabolic process.
Identifier: GO:2000379
Synonyms: positive regulation of reactive oxygen species metabolism; positive regulation of ROS metabolic process
Parent terms: is a positive regulation of metabolic process; is a regulation of reactive oxygen species metabolic process
Regulates: positively regulates reactive oxygen species metabolic process
Child terms with annotated genes: positive regulation of superoxide anion generation (8); positive regulation of hydrogen peroxide catabolic process (1); positive regulation of reactive oxygen species biosynthetic process (8)
